Organism: Homo sapiens
Source: CellMarker 2.0
Tissue: Bone marrow
Condition: normal

Marker genes (38):
- MME (membrane metalloendopeptidase): reported as CD10; experiment (PMID 21502424, 2365993)
- SPN (sialophorin): reported as CD43; experiment (PMID 31367246)
- LMO2 (LIM domain only 2): experiment (PMID 21502424)
- BCL6 (BCL6 transcription repressor): experiment (PMID 21502424)
- IGHG1 (immunoglobulin heavy constant gamma 1 (G1m marker)): experiment (PMID 32470390)
- FCER2 (Fc epsilon receptor II): reported as CD23; experiment (PMID 31367246)
- PAX5 (paired box 5): experiment (PMID 12360049, 32470390)
- CD27 (CD27 molecule): experiment (PMID 31367246); review (PMID 31681331)
- BLK (BLK proto-oncogene, Src family tyrosine kinase): experiment (PMID 32470390)
- CD24 (CD24 molecule): experiment (PMID 16181617, 31367246, 32325141); review (PMID 31681331)
- RAG1 (recombination activating 1): review (PMID 35090788)
- EIF4EBP1 (eukaryotic translation initiation factor 4E binding protein 1): review (PMID 35090788)
- CD79A (CD79a molecule): experiment (PMID 32470390, 33963182, 34349096)
- CD79B (CD79b molecule): experiment (PMID 30279229)
- CD5 (CD5 molecule): experiment (PMID 31367246)
- HLA-DRA (major histocompatibility complex, class II, DR alpha): experiment (PMID 32325141)
- GCSAM (germinal center associated signaling and motility): reported as HGAL; experiment (PMID 21502424)
- PTPRC (protein tyrosine phosphatase receptor type C): reported as CD45; experiment (PMID 30279229)
- MB2: experiment (PMID 1592393)
- HLA-DR: experiment (PMID 6952922)
- IGL (immunoglobulin lambda locus): experiment (PMID 32470390)
- CD38 (CD38 molecule): experiment (PMID 31367246, 32325141); review (PMID 31681331)
- BCL2 (BCL2 apoptosis regulator): experiment (PMID 21502424)
- TNFRSF13C (TNF receptor superfamily member 13C): review (PMID 35090788)
- CD40 (CD40 molecule): experiment (PMID 31367246)
- CD19 (CD19 molecule): experiment (PMID 1592393, 30279229, 32470390, 32538534, 33242413, 33963182, 9226174); review (PMID 31681331, 32485263, 35090788)
- CD52 (CD52 molecule): experiment (PMID 30279229)
- CD40LG (CD40 ligand): experiment (PMID 31367246)
- CD72 (CD72 molecule): experiment (PMID 32470390)
- CD34 (CD34 molecule): experiment (PMID 2365993)
- BLNK (B cell linker): experiment (PMID 32470390)
- CD1D (CD1d molecule): experiment (PMID 31367246)
- IGHA1 (immunoglobulin heavy constant alpha 1): experiment (PMID 32470390)
- RAG2 (recombination activating 2): review (PMID 35090788)
- CR2 (complement C3d receptor 2): reported as CD21; experiment (PMID 31367246)
- IGKC (immunoglobulin kappa constant): experiment (PMID 32470390)
- IL7R (interleukin 7 receptor): review (PMID 35090788)
- MS4A1 (membrane spanning 4-domains A1): reported as CD20; experiment (PMID 12360049, 1592393, 2365993, 30279229, 33963182); review (PMID 31681331, 33846355, 35090788)

Cell type: B cell, Bone marrow
Cell Ontology: CL:0000236
Papers: Immunoarchitecture of normal human bone marrow: a study of frozen and fixed tissue sections. Human pathology 1992 (PMID 1592393) | Maturation-dependent adhesion of human B cell precursors to the bone marrow microenvironment. Journal of immunology (Baltimore, Md. : 1950) 1990 (PMID 2365993) | Membrane marker characterization of the eosinophil colony-forming cell. British journal of haematology 1982 (PMID 6952922) | Ig D(H) gene segment transcription and rearrangement before surface expression of the pan-B-cell marker CD19 in normal human bone marrow. Blood 1997 (PMID 9226174) | The value of anti-pax-5 immunostaining in routinely fixed and paraffin-embedded sections: a novel pan pre-B and B-cell marker. The American journal of surgical pathology 2002 (PMID 12360049) | Expression of CD24 on CD19- CD79a+ early B-cell progenitors in human bone marrow. Cellular immunology 2005 (PMID 16181617) | The efficacy of HGAL and LMO2 in the separation of lymphomas derived from small B cells in nodal and extranodal sites, including the bone marrow. American journal of clinical pathology 2011 (PMID 21502424) | Gene Expression Profiling Reveals Aberrant T-cell Marker Expression on Tumor Cells of Waldenstr m's Macroglobulinemia. Clinical cancer research : an official journal of the American Association for 2019 (PMID 30279229)
